GO term: positive regulation of skeletal muscle fiber differentiation
Species: Xenopus laevis
Database: Gene Ontology annotations
Description: Any process that activates or increases the frequency, rate or extent of skeletal muscle fiber differentiation.
Identifier: GO:1902811
Synonyms: up regulation of skeletal muscle fiber differentiation; up-regulation of skeletal muscle fiber differentiation; upregulation of skeletal muscle fiber differentiation
Parent terms: is a positive regulation of myotube differentiation; is a regulation of skeletal muscle fiber differentiation; is a positive regulation of skeletal muscle cell differentiation
Regulates: positively regulates skeletal muscle fiber differentiation
Aspect: biological process
Evidence codes: ISS sequence or structural similarity

Genes annotated directly (2):
- rbm24.S (RNA binding motif protein 24 S homeolog): acts upstream of or within, ISS
- rbm24.L (RNA binding motif protein 24 L homeolog): acts upstream of or within, ISS
